Gene set: egfr
Species: Homo sapiens
Database: Harmonizome dataset Phosphosite Textmining Biological Term Annotations
Description: Combining with an epidermal growth factor and transmitting the signal across the plasma membrane to initiate a change in cell activity. (Gene Ontology, GO_0005006)
Set type: biological term
Association: protein-biological term associations by occurrence of biological term in abstracts of publications describing phosphosite on protein
Measurement: association by text-mining

Genes (136):
ACTN4, AGTR1, AKT1, AKTIP, ANXA1, AR, ARAP1, ARHGEF7, ATM, AXL, BCAR1, BCR, BDKRB2, CALM1, CBL, CCAR1, CDKN1B, CFL1, CHKA, CLIP1, CLTC, CREB1, CRKL, CSNK2A1, CTNNA1,
CTNNB1, CTNND1, CTTN, DOCK1, DOK2, EGFR, EIF4EBP1, EPB41, EPS15, ERBB2, ERBB3, ERBB4, ERRFI1, ESR1, FAS, FOXO1, FYN, GAB1, GJA1, GRK2, GSTP1, H2AX, H3C1, HBEGF, HDAC6,
HGS, HIP1, HSP90AA1, HSP90AB1, IGF1R, IKBKB, IQGAP1, IRF3, JAK2, JUN, KCND3, KCNH2, KCNJ2, KCNN1, LCK, LRP6, LRRK1, LYN, MAP3K7, MAPK1, MAPK14, MAPK3, MAPK8, MAPK9, MCM7,
MET, MMP14, MTOR, NFKBIA, NR1I3, OPRD1, OPRM1, PAK4, PCNA, PDGFRB, PGR, PIKFYVE, PKM, PLCG1, PLD2, PNCK, PNPT1, PPARG, PRKACA, PRKCA, PRKCD, PRKCE, PRKCZ, PRKD1, PRKDC,
PTK2, PTK2B, PTPN1, PTPRA, PTPRE, PXN, RACK1, RELA, RGS16, RIPK2, ROCK2, RPS6, RPS6KA1, RPS6KB1, SHC1, SMAD2, SMAD3, SPRY2, SRC, SRSF1, STAT1, STAT3, STAT5A, STAT5B, TAB1,
TGM2, TLR3, TOM1L1, TP53, USP8, WASL, WBP2, YBX1, YES1, ZFYVE16, ZFYVE28
